transketolase activity
Arabidopsis thaliana, Gene Ontology annotations

Catalysis of the reversible transfer of a 2-carbon ketol group (CH2OH-CO-) from a ketose phosphate donor to an aldose phosphate acceptor.

Identifier: GO:0004802
Parent terms: is a transketolase or transaldolase activity
Aspect: molecular function
Evidence codes: IBA biological aspect of ancestor; IDA direct assay; IEA electronic annotation

Genes annotated directly (2):
- AT2G45290 (Transketolase): enables, IEA; IBA
- AT3G60750 (Transketolase): enables, IDA PMID:24328790; IEA; IBA
